Organism: Homo sapiens
Source: ChEA3 tissue library, hematopoietic
Content: genes co-expressed with the factor in samples of this tissue

Co-expressed genes (300):
SSTR2 GGT6 SCRG1 MOGAT3 CA5A ADAMTS4 TCF23 MYO15A HAMP PDE4C CYP4F8 CHST6 MOBP TSPAN10 KCTD19 DRAXIN CTRC SLC28A2 YWHAQP5 ZNF382 USHBP1 RBFOX3 ZNF556 FBXO27 SCN3B
RIMS2 TACC2 AP4S1 TFAP4 PRSS27 NPFFR1 DENND2A ZNF713 P2RX5-TAX1BP3 AC073065.3 DACT3 RP11-382D8.5 ZNF774 MAS1 SH2D3A GLB1L3 PRELP PCDHB1 PLA2G4C CATSPERG KIR3DX1 ATP6V0D2 SULT2A1 CA6 PCDHA9
COLEC12 FITM2 ZNF843 ZNF793 CDKL5 MDS2 CEP126 SLC1A6 STMND1 PLPP2 TMEM130 CHST5 SLC29A4 OPA3 HES2 TSLIG3C TYRO3 AC156455.2 C5AR2 TRIM72 SCIN GALR1 SAMD5 PNLIPP1 LGI1
CACNA1A HCAR1 TLCD2 MARVELD3 BCAS4 OPRD1 ANKS4B SLC47A1 ZNF320 RNF207 ZBTB8B SLC60A2 NUGGC FBXO48 SLITRK2 MGAT4C HAP1 PLXDC1 MPLKIP ACBD7 MYH7B FOXP2 SLC7A14 PRKN RP11-286N22.8
GTF2IRD1 PCDHA4 TMPRSS7 ZNF200 KCNJ6 SYNPO2L IYD GTF2IRD2 GHR CFAP74 RPLP0P2 PSPN DOCK8-AS1 DNAL1 CNKSR3 PTGIR ADAM29 OTUD7B GEMIN6 AACS ZBTB8A FER1L5 LRRN4CL FUT2 FAM3A
AP006285.1 AP006285.2 DMWD DENND2C LRTM1 MANSC1 CTB-147N14.7 BMPR1A CH17-223I5.7 EYS RP5-1193P9.2 TSPY18P TSPY19P RP11-507A3.1 AC006335.10 IGHVII-62-1 AC087499.8 RP11-17E15.1 RP11-529J17.5 FXYD6P3 CH17-184J24.5 RP11-627K11.5 RP11-483E23.12 RP11-536P16.11 AC087651.1
OR9G2P AC005042.1 AC006499.9 AC007322.5 AC008622.1 AC008641.1 AC011380.1 AC012363.1 AC016734.1 AC018902.1 AC022210.1 AC026449.1 AC055866.1 AC069499.1 AC073130.2 AC091304.1 AC098784.1 AC104581.1 AC105009.1 AC126407.1 AL049872.1 AL138751.1 AL158839.1 AL356135.1 AP001888.1
CR759815.1 CR847794.1 CT476828.15 CT476828.7 CT476828.8 CTD-2031P19.4 GU182354.5 GU182358.3 HCG19P IGHD1-1 IGHD1-14 IGHD1-20 IGHD1-26 IGHD1-7 IGHD1OR15-1A IGHD1OR15-1B IGHD2-21 IGHD4-11 IGHD4-17 IGHD4-23 IGHD4-4 IGHD4OR15-4A IGHD4OR15-4B IGHD5-12 IGHD5-18
IGHD5-24 IGHD5-5 IGHD5OR15-5A IGHD5OR15-5B IGHD6-13 IGHD6-19 IGHD6-25 IGHD6-6 IGHD7-27 IGHV1OR16-2 IGHVIII-22-2 KRT18P53 NMTRS-TGA3-1 RP1-66C13.2 RP11-145M9.2 RP11-157B13.10 RP11-23E10.5 RP11-324E6.8 RP11-395E19.5 RP11-432M8.4 RP11-435I10.6 RP11-467N20.8 RP11-552E4.4 RP6-166C19.17 RP6-166C19.18
RP6-166C19.20 RP6-166C19.23 RPL41P5 TRBD1 TRDD1 TRDD2 TRDD3 TSPY16P USP9YP22 USP9YP24 WI2-1043J20.1 GS1-388B5.8 TSPY21P CT47A6 AC063956.1 AC063956.2 CYP3A137P RP11-105L10.1 DUX4L12 CTD-2057D4.2 AC009947.2 RP13-177J6.1 RP13-177J6.2 TRAPPC2P9 RP11-160K17.1
RP4-667H12.4 RP1-202I21.3 RP1-37N7.7 PTGES3L CTD-2579N5.4 GU182354.3 ELOCP13 RP11-42I10.3 CFAP221 TRIM73 PRAMEF28P RP11-153F5.2 KRTAP9-11P RP11-485B17.12 RP11-564H18.1 AC010154.2 AP000351.4 RP11-373F14.2 KSR1P1 RP11-492L8.1 RP1-232L24.5 RP11-790L1.3 RP4-608O15.3 RP11-1236K1.11 RP11-58E21.1
KRTAP5-14P AL135842.1 RP6-166C19.12 RP6-166C19.13 RP6-166C19.15 RP6-166C19.16 RP6-166C19.19 RP6-166C19.21 AC137527.2 RP11-568A7.1 RPS27AP14 SYP RP1-138A5.2 RP11-468N14.8 RP11-144A16.4 TAAR7P RP11-1437A8.7 RP11-23E10.7 REXO1L4P SLC25A1P2 AGPAT5P1 RP11-932O9.3 RP5-1014O16.9 AC004386.3 RP11-726G23.8

Transcription factor: ZNF850 (zinc finger protein 850)
